Organism: Caenorhabditis elegans
Source: GenAge model organisms

Genes (577):
- mrpl-44: manipulation: lifespan increase up to 13.30000019%
- ZC132.11: manipulation: lifespan increase up to 26%
- pat-6: manipulation: lifespan increase up to 60%
- F35D2.3: manipulation: lifespan increase
- pos-1: manipulation: lifespan increase up to 20%
- atp-4: manipulation: lifespan increase
- osm-1: manipulation: lifespan increase up to 40%
- skr-5: manipulation: lifespan increase up to 10%
- tax-4: manipulation: lifespan increase up to 100%
- odr-3: manipulation: lifespan increase up to 30%
- atp-5: manipulation: lifespan increase
- rps-12: manipulation: lifespan increase up to 11.60000038%
- B0250.5: manipulation: lifespan increase up to 10.19999981%
- F23F12.3: manipulation: lifespan increase up to 15%
- rpl-19: manipulation: lifespan increase
- chk-1: manipulation: lifespan increase up to 25%
- gcy-6 (Receptor-type guanylate cyclase gcy-6): manipulation: lifespan increase up to 25%
- gpa-1 (Guanine nucleotide-binding protein alpha-1 subunit): manipulation: lifespan increase and decrease
- nhr-14: manipulation: lifespan increase
- nuo-1: manipulation: lifespan increase up to 50%
- F25B3.5: manipulation: lifespan increase up to 20%
- pat-4: manipulation: lifespan increase up to 24%
- ucr-1: manipulation: lifespan increase up to 110%
- eat-2: manipulation: lifespan increase
- gid-1: manipulation: lifespan increase
- rsr-1: manipulation: lifespan increase up to 6.099999905%
- daf-14: manipulation: lifespan increase up to 44%
- utx-1: manipulation: lifespan increase up to 30%
- max-2: manipulation: lifespan increase up to 25%
- nuo-4: manipulation: lifespan increase up to 38%
- C33F10.12: manipulation: lifespan increase
- prp-38 (Pre-mRNA-splicing factor 38): manipulation: lifespan increase up to 36%
- mrps-5: manipulation: lifespan increase up to 60%
- his-37: manipulation: lifespan increase up to 4.5%
- cep-1: manipulation: lifespan increase up to 33%
- atp-1: manipulation: lifespan increase up to 27%
- set-26: manipulation: lifespan increase up to 22%
- vit-5: manipulation: lifespan increase
- mars-1: manipulation: lifespan increase up to 23%
- F15B9.6 (uncharacterized protein): manipulation: lifespan increase up to 17%
- ddl-1: manipulation: lifespan increase up to 24%
- rec-8: manipulation: lifespan increase up to 26%
- parp-1: manipulation: lifespan increase up to 29%
- cwp-4: manipulation: lifespan increase
- nars-1: manipulation: lifespan increase up to 11%
- C42C1.3: manipulation: lifespan increase up to 60%
- mdh-1: manipulation: lifespan increase up to 4.099999905%
- exos-3: manipulation: lifespan increase up to 12%
- nobh-1: manipulation: lifespan increase up to 15%
- ndab-1: manipulation: lifespan increase up to 37%
- C47E12.2: manipulation: lifespan increase up to 36%
- acn-1: manipulation: lifespan increase up to 21%
- tax-6: manipulation: lifespan increase up to 27%
- nduf-2.2: manipulation: lifespan increase up to 20%
- eif-3.F: manipulation: lifespan increase up to 32%
- abcx-1: manipulation: lifespan increase up to 16%
- rml-1: manipulation: lifespan increase
- rpl-23: manipulation: lifespan increase up to 17.70000076%
- che-3 (Cytoplasmic dynein 2 heavy chain 1): manipulation: lifespan increase up to 100%
- pab-2: manipulation: lifespan increase
- lin-5: manipulation: lifespan increase up to 16.39999962%
- grld-1: manipulation: lifespan increase up to 10%
- sel-5: manipulation: lifespan increase up to 29%
- gid-7: manipulation: lifespan increase
- eif-2gamma: manipulation: lifespan increase up to 24%
- vang-1: manipulation: lifespan increase up to 40%
- sptl-1: manipulation: lifespan increase up to 33%
- tars-1: manipulation: lifespan increase up to 12%
- dct-13: manipulation: lifespan increase up to 23%
- rpl-10a: manipulation: lifespan increase up to 23.20000076%
- ent-5: manipulation: lifespan increase up to 20%
- Y71H2AR.2: manipulation: lifespan increase
- C26B2.2: manipulation: lifespan increase
- eif-3.K: manipulation: lifespan increase up to 40%
- mrpl-2: manipulation: lifespan increase up to 54%
- R07E4.3: manipulation: lifespan increase up to 20%
- drr-1 (MARVEL domain-containing protein): manipulation: lifespan increase
- ragc-1: manipulation: lifespan increase up to 26%
- mrpl-24: manipulation: lifespan increase up to 14%
- nhr-265: manipulation: lifespan increase up to 4%
- symk-1 (DUF3453 domain-containing protein): manipulation: lifespan increase up to 24%
- rpc-1: manipulation: lifespan increase up to 36%
- atp-2: manipulation: lifespan increase up to 43%
- mrpl-12: manipulation: lifespan increase up to 51%
- Y39F10C.1: manipulation: lifespan increase
- elo-2: manipulation: lifespan increase up to 9%
- sca-1: manipulation: lifespan increase up to 18.60000038%
- lys-10 (LYSozyme): manipulation: lifespan increase up to 20%
- col-93: manipulation: lifespan increase
- ife-1: manipulation: lifespan increase
- cox-5B: manipulation: lifespan increase up to 80%
- cyc-1: manipulation: lifespan increase up to 87%
- lpd-5: manipulation: lifespan increase up to 17%
- age-1: manipulation: lifespan increase up to 1000%
- F55B11.5: manipulation: lifespan increase
- eif-2beta: manipulation: lifespan increase
- sem-5: manipulation: lifespan increase up to 24%
- atx-3 (Ataxin-3 homolog): manipulation: lifespan increase up to 50%
- warf-1 (ADP-ribosylation factor 1-like 1): manipulation: lifespan increase up to 10%
- htp-3: manipulation: lifespan increase up to 19%
- rps-26: manipulation: lifespan increase
- ets-4: manipulation: lifespan increase up to 40%
- ndub-6: manipulation: lifespan increase up to 100%
- F36A2.7 (Cytochrome c oxidase subunit 4): manipulation: lifespan increase up to 80%
- rbbp-5: manipulation: lifespan increase
- raga-1: manipulation: lifespan increase up to 27%
- mkk-4: manipulation: lifespan decrease
- rpl-9: manipulation: lifespan increase
- R53.4: manipulation: lifespan increase up to 20%
- dod-18 (Nucleotide PPase): manipulation: lifespan increase
- mdl-1 (Mad-like protein 1): manipulation: lifespan increase up to 16%
- F53F4.11: manipulation: lifespan increase up to 27%
- emb-27: manipulation: lifespan increase up to 10.5%
- egl-30: manipulation: lifespan increase up to 38%
- ule-3: manipulation: lifespan decrease up to 27%
- isp-1: manipulation: lifespan increase up to 60%
- snrp-3: manipulation: lifespan increase up to 21%
- 190326: manipulation: lifespan increase
- ule-4: manipulation: lifespan decrease up to 26%
- ifp-1: manipulation: lifespan increase
- daf-15 (Raptor N-terminal CASPase-like domain-containing protein): manipulation: lifespan increase
- elc-1: manipulation: lifespan increase up to 12%
- dlat-1: manipulation: lifespan increase up to 9.899999619%
- rps-11 (Small ribosomal subunit protein uS17): manipulation: lifespan increase up to 29.79999924%
- prx-5: manipulation: lifespan increase up to 30%
- pyc-1: manipulation: lifespan increase up to 4.900000095%
- K10B4.3: manipulation: lifespan increase
- nas-38: manipulation: lifespan increase
- hpa-1: manipulation: lifespan increase up to 30%
- gcy-18: manipulation: lifespan increase up to 25%
- glp-1: manipulation: lifespan increase up to 33%
- yars-2: manipulation: lifespan increase up to 55%
- F09F7.5: manipulation: lifespan increase
- rha-2: manipulation: lifespan increase up to 32%
- rpc-2: manipulation: lifespan increase up to 8.100000381%
- T15B12.1: manipulation: lifespan increase up to 40%
- ash-2 (B30.2/SPRY domain-containing protein;Set1/Ash2 histone methyltransferase complex subunit ash-2): manipulation: lifespan increase up to 30%
- T28D6.4: manipulation: lifespan increase up to 33%
- mrps-27: manipulation: lifespan increase up to 16%
- rpl-3: manipulation: lifespan increase up to 28.60000038%
- mrpl-1: manipulation: lifespan increase up to 57%
- akt-1: manipulation: lifespan increase
- 177676: manipulation: lifespan increase up to 22%
- tdp-1: manipulation: lifespan increase up to 20%
- rpl-7: manipulation: lifespan increase up to 9.5%
- unc-36: manipulation: lifespan increase up to 34%
- cox-6C (Mitochondrial cytochrome c oxidase subunit VIc/VIIs domain-containing protein): manipulation: lifespan increase up to 100%
- dod-24: manipulation: lifespan increase
- C47D12.2: manipulation: lifespan increase up to 5.5%
- jmjd-2: manipulation: lifespan increase up to 13%
- ndub-3 (NADH dehydrogenase): manipulation: lifespan increase up to 60%
- fzy-1: manipulation: lifespan increase up to 25%
- ttr-1 (Transthyretin-like protein 1): manipulation: lifespan increase up to 19%
- F26A3.4: manipulation: lifespan increase up to 27%
- dct-14: manipulation: lifespan increase up to 19%
- ril-2: manipulation: lifespan increase
- ZK1127.5: manipulation: lifespan increase up to 24%
- gpc-1: manipulation: lifespan increase up to 10%
- fbp-1: manipulation: lifespan increase
- F45H10.2: manipulation: lifespan increase up to 40%
- ant-1.1: manipulation: lifespan increase up to 40%
- eat-1: manipulation: lifespan increase up to 30%
- unc-10: manipulation: lifespan decrease
- xdh-1: manipulation: lifespan increase
- max-1: manipulation: lifespan increase
- lys-6: manipulation: lifespan increase up to 13%
- lbp-7: manipulation: lifespan increase
- T25B9.1: manipulation: lifespan increase
- 180951: manipulation: lifespan increase up to 13%
- che-2: manipulation: lifespan increase up to 50%
- Y69A2AR.19: manipulation: lifespan increase up to 19%
- ipgm-1: manipulation: lifespan increase up to 20%
- cct-4: manipulation: lifespan increase up to 28%
- ace-1: manipulation: lifespan increase up to 8%
- F49F1.12: manipulation: lifespan increase
- cct-8: manipulation: lifespan increase up to 16%
- ule-2: manipulation: lifespan decrease up to 26%
- wdr-5.1: manipulation: lifespan increase up to 30%
- qars-1: manipulation: lifespan increase up to 40%
- cdc-25.3: manipulation: lifespan increase up to 40%
- cgt-2: manipulation: lifespan increase up to 40%
- spe-5: manipulation: lifespan increase up to 23%
- ero-1 (Endoplasmic oxidoreductin;Endoplasmic reticulum oxidoreductin-1): manipulation: lifespan increase up to 32%
- wdr-23: manipulation: lifespan increase up to 24%
- pgl-1: manipulation: lifespan increase
- mpz-1: manipulation: lifespan increase up to 31%
- ceh-18: manipulation: lifespan increase
- D1054.8: manipulation: lifespan increase
- B0024.4: manipulation: lifespan increase up to 15%
- chn-1 (E3 ubiquitin-protein ligase CHIP): manipulation: lifespan increase up to 7.099999905%
- daf-4: manipulation: lifespan increase up to 120%
- dod-17: manipulation: lifespan increase
- acs-4: manipulation: lifespan increase up to 6.099999905%
- mir-34: manipulation: lifespan increase up to 62%
- nol-14: manipulation: lifespan increase up to 21%
- hpl-2: manipulation: lifespan increase up to 17%
- rps-14: manipulation: lifespan increase up to 16.60000038%
- tub-1: manipulation: lifespan increase
- ddl-2 (WASH complex subunit homolog 1): manipulation: lifespan increase up to 24%
- eef-1A.1: manipulation: lifespan increase up to 18.10000038%
- Y53F4B.23 (Neuropeptide-Like Protein): manipulation: lifespan increase
- let-418: manipulation: lifespan increase up to 25%
- wts-1: manipulation: lifespan increase up to 21%
- tufm-1: manipulation: lifespan increase up to 89%
- W03G1.5 (PB1 domain-containing protein): manipulation: lifespan increase up to 54%
- acl-11: manipulation: lifespan increase
- clk-1: manipulation: lifespan increase and decrease
- odr-7: manipulation: lifespan increase up to 27%
- pept-1: manipulation: lifespan increase up to 40%
- sams-3: manipulation: lifespan increase up to 50%
- sftd-3: manipulation: lifespan increase
- rpl-7A: manipulation: lifespan increase up to 12.30000019%
- rps-15: manipulation: lifespan increase up to 50%
- egl-10: manipulation: lifespan increase
- daf-9: manipulation: lifespan increase up to 74%
- F13B6.1: manipulation: lifespan increase up to 50%
- suco-1: manipulation: lifespan increase up to 50%
- Y46G5A.20: manipulation: lifespan increase up to 15%
- nrx-1 (Neurexin-3-beta): manipulation: lifespan decrease
- daf-6: manipulation: lifespan increase up to 50%
- egl-45: manipulation: lifespan increase up to 52%
- asm-3: manipulation: lifespan increase up to 50%
- inx-14: manipulation: lifespan increase
- cox-6B: manipulation: lifespan increase up to 40%
- sod-1: manipulation: lifespan increase
- asg-2: manipulation: lifespan increase
- impt-1: manipulation: lifespan increase up to 16%
- 189168: manipulation: lifespan increase up to 20%
- F19B6.1: manipulation: lifespan increase up to 35%
- sid-2 (Systemic RNA interference defective protein 2): manipulation: lifespan increase
- mes-2: manipulation: lifespan increase up to 6%
- ifg-1: manipulation: lifespan increase up to 55%
- crtc-1: manipulation: lifespan increase up to 53%
- tba-7: manipulation: lifespan increase up to 13%
- H06H21.8: manipulation: lifespan increase
- slc-36.1 (Amino acid transporter transmembrane domain-containing protein): manipulation: lifespan increase up to 11%
- spg-7 (AFG3-like protein spg-7): manipulation: lifespan increase up to 23%
- nac-2: manipulation: lifespan increase up to 19%
- nhr-154: manipulation: lifespan increase
- lonp-1: manipulation: lifespan increase up to 10.80000019%
- ZK686.2: manipulation: lifespan increase up to 24%
- Y47H9C.1: manipulation: lifespan increase up to 10%
- Y54G9A.7: manipulation: lifespan increase up to 12%
- cid-1: manipulation: lifespan increase
- ril-1: manipulation: lifespan increase up to 32%
- enu-3.5: manipulation: lifespan increase
- sinh-1: manipulation: lifespan increase
- T28A8.6: manipulation: lifespan increase up to 28%
- dld-1: manipulation: lifespan increase up to 61%
- anmt-1: manipulation: lifespan increase up to 5%
- nuo-2: manipulation: lifespan increase
- C09B7.2: manipulation: lifespan increase
- cox-7C (Cytochrome c oxidase polypeptide VIIc): manipulation: lifespan increase up to 60%
- B0546.3: manipulation: lifespan increase up to 27%
- ttm-5: manipulation: lifespan increase up to 40%
- mrpl-37: manipulation: lifespan increase up to 41%
- F11G11.13: manipulation: lifespan increase up to 20%
- acox-3: manipulation: lifespan increase up to 15%
- dod-20: manipulation: lifespan increase
- mir-80: manipulation: lifespan increase
- ifd-1: manipulation: lifespan increase
- daf-3 (Smad protein daf-3): manipulation: lifespan decrease up to 16%
- set-9: manipulation: lifespan increase up to 22%
- dot-1.1: manipulation: lifespan increase up to 15%
- che-11: manipulation: lifespan increase up to 40%
- irg-6: manipulation: lifespan increase
- acs-7: manipulation: lifespan increase up to 20%
- gpa-15: manipulation: lifespan decrease up to 20%
- set-2 (Histone-lysine N-methyltransferase set-2): manipulation: lifespan increase up to 30%
- nuo-5: manipulation: lifespan increase
- srw-99: manipulation: lifespan increase
- eat-6: manipulation: lifespan increase up to 40%
- tkt-1: manipulation: lifespan increase up to 25%
- akap-1: manipulation: lifespan increase up to 20%
- rps-10: manipulation: lifespan increase
- bcat-1: manipulation: lifespan increase up to 25%
- ndus-8: manipulation: lifespan increase up to 51%
- asb-2: manipulation: lifespan increase
- miro-1: manipulation: lifespan increase up to 50%
- osm-5: manipulation: lifespan increase up to 150%
- lpd-9: manipulation: lifespan increase up to 10.19999981%
- slc-25A37: manipulation: lifespan increase up to 64%
- sams-1: manipulation: lifespan increase up to 15%
- ule-1 (Chitin-binding type-2 domain-containing protein): manipulation: lifespan decrease up to 24%
- ifta-2: manipulation: lifespan increase up to 50%
- daf-8: manipulation: lifespan increase up to 31%
- dod-19: manipulation: lifespan increase
- vit-2: manipulation: lifespan increase
- mrp-5: manipulation: lifespan increase
- hhat-2: manipulation: lifespan increase up to 50%
- hpa-2: manipulation: lifespan increase up to 15%
- wah-1: manipulation: lifespan increase up to 12.69999981%
- tceb-3: manipulation: lifespan increase up to 13%
- ndg-4: manipulation: lifespan increase up to 71%
- rle-1: manipulation: lifespan increase
- rpb-8: manipulation: lifespan increase up to 6.400000095%
- sams-2 (pseudo): manipulation: lifespan increase up to 27%
- cku-70: manipulation: lifespan increase
- gpd-3: manipulation: lifespan increase up to 5.300000191%
- ser-1: manipulation: lifespan increase up to 46%
- amt-2: manipulation: lifespan increase up to 20%
- pghm-1: manipulation: lifespan increase
- ocr-2: manipulation: lifespan increase
- unc-83: manipulation: lifespan increase
- arr-1: manipulation: lifespan increase up to 35%
- spr-3: manipulation: lifespan increase up to 26%
- mrps-30: manipulation: lifespan increase up to 21%
- ifa-3: manipulation: lifespan increase
- rps-3: manipulation: lifespan increase up to 32%
- elo-1: manipulation: lifespan increase up to 11%
- set-15: manipulation: lifespan increase up to 10%
- F53H1.3: manipulation: lifespan increase up to 30%
- cnb-1: manipulation: lifespan increase up to 30%
- tatn-1: manipulation: lifespan increase up to 10%
- nduf-11: manipulation: lifespan increase up to 60%
- atf-6: manipulation: lifespan increase up to 18%
- des-2: manipulation: lifespan increase up to 60%
- gpa-6: manipulation: lifespan increase up to 10%
- mrpl-50: manipulation: lifespan increase up to 17%
- rpl-30: manipulation: lifespan increase up to 13%
- cyp-13B1: manipulation: lifespan increase up to 20%
- tba-4 (Tubulin alpha chain): manipulation: lifespan increase
- daf-2: manipulation: lifespan increase up to 200%
- rpl-4: manipulation: lifespan increase
- Y46H3C.6: manipulation: lifespan increase
- C36H8.1: manipulation: lifespan increase
- rcan-1: manipulation: lifespan increase up to 38%
- pab-1: manipulation: lifespan increase up to 30%
- spe-26: manipulation: lifespan increase up to 65%
- cpna-3: manipulation: lifespan increase
- rps-6 (Small ribosomal subunit protein eS6): manipulation: lifespan increase
- maoc-1: manipulation: lifespan increase
- R08E3.3: manipulation: lifespan increase
- hcf-1: manipulation: lifespan increase up to 40%
- hach-1: manipulation: lifespan increase up to 10.69999981%
- rars-1: manipulation: lifespan increase up to 26.60000038%
- dct-15: manipulation: lifespan increase up to 10%
- scl-8: manipulation: lifespan increase up to 18%
- slcf-1: manipulation: lifespan increase up to 40%
- tald-1: manipulation: lifespan increase up to 14%
- nhx-2 (Na(+)/H(+) exchanger protein 2): manipulation: lifespan increase up to 40%
- F01G4.6: manipulation: lifespan increase up to 11.89999962%
- eif-3.B: manipulation: lifespan increase up to 51%
- pdk-1 (3-phosphoinositide-dependent protein kinase 1): manipulation: lifespan increase up to 60%
- rab-10: manipulation: lifespan increase up to 16%
- srw-20: manipulation: lifespan increase
- memo-1: manipulation: lifespan increase up to 38%
- gpa-5: manipulation: lifespan increase and decrease
- inx-8: manipulation: lifespan increase up to 19%
- lars-2: manipulation: lifespan increase
- tdo-2: manipulation: lifespan increase up to 15%
- nac-3: manipulation: lifespan increase up to 15%
- nuc-1 (Deoxyribonuclease-2): manipulation: lifespan increase
- sru-17: manipulation: lifespan increase
- set-4: manipulation: lifespan increase up to 20%
- asb-1: manipulation: lifespan increase up to 6.400000095%
- sas-5: manipulation: lifespan increase up to 30%
- mtch-1: manipulation: lifespan increase up to 21%
- F56D5.5: manipulation: lifespan increase up to 20%
- ttr-5: manipulation: lifespan increase up to 14%
- B0511.6: manipulation: lifespan increase up to 50%
- acdh-13: manipulation: lifespan increase up to 57%
- daf-12: manipulation: lifespan increase
- mrpl-10: manipulation: lifespan increase up to 17%
- fkh-7: manipulation: lifespan increase
- elt-6: manipulation: lifespan increase up to 34%
- Y39B6A.3: manipulation: lifespan increase up to 50%
- C27B7.7: manipulation: lifespan increase
- gcy-28: manipulation: lifespan increase
- cpn-3: manipulation: lifespan increase up to 9.899999619%
- osm-3: manipulation: lifespan increase
- pals-6: manipulation: lifespan increase up to 15%
- tes-1: manipulation: lifespan increase up to 60%
- atfs-1: manipulation: lifespan decrease up to 26%
- ucr-2.3: manipulation: lifespan increase up to 15%
- mfsd-13.1: manipulation: lifespan increase up to 30%
- mel-28: manipulation: lifespan increase up to 6.5%
- pals-1: manipulation: lifespan increase up to 10%
- rpoa-2: manipulation: lifespan increase up to 15%
- ndua-5: manipulation: lifespan increase up to 50%
- rps-15A: manipulation: lifespan increase
- T23D8.3: manipulation: lifespan increase up to 25.70000076%
- rpsa-1: manipulation: lifespan increase up to 15.10000038%
- nhr-23: manipulation: lifespan increase up to 4.900000095%
- sgk-1: manipulation: lifespan increase
- cct-1: manipulation: lifespan increase up to 10.10000038%
- smg-1: manipulation: lifespan increase up to 30%
- mics-1: manipulation: lifespan increase up to 54%
- R10H10.7: manipulation: lifespan increase up to 22%
- clec-186: manipulation: lifespan increase
- ddl-3: manipulation: lifespan increase
- fat-4: manipulation: lifespan increase up to 25%
- rps-8: manipulation: lifespan increase up to 18%
- cct-6: manipulation: lifespan increase up to 20%
- icd-2: manipulation: lifespan increase up to 17%
- ndk-1: manipulation: lifespan increase
- pod-1 (Coronin-7): manipulation: lifespan increase up to 45%
- dct-12: manipulation: lifespan increase up to 14%
- F49C12.9: manipulation: lifespan increase up to 19%
- F26E4.4: manipulation: lifespan increase up to 17%
- fdgt-1 (Facilitated glucose transporter protein 1): manipulation: lifespan increase up to 25%
- ctbp-1: manipulation: lifespan increase up to 20%
- Y41C4A.32: manipulation: lifespan increase up to 13%
- 13183021: manipulation: lifespan increase up to 60%
- nsun-1: manipulation: lifespan increase up to 31%
- cdc-25.1: manipulation: lifespan increase
- cyc-2.1: manipulation: lifespan increase up to 80%
- epc-1: manipulation: lifespan increase up to 20%
- slc-25A32: manipulation: lifespan increase up to 20%
- dkf-2: manipulation: lifespan increase up to 40%
- aps-1: manipulation: lifespan increase up to 7.900000095%
- kynu-1: manipulation: lifespan increase up to 38%
- madd-2 (E3 ubiquitin-protein ligase TRIM9): manipulation: lifespan increase
- drl-1: manipulation: lifespan increase up to 60%
- vit-1: manipulation: lifespan increase up to 40%
- che-13: manipulation: lifespan increase up to 40%
- aco-2: manipulation: lifespan increase up to 20.5%
- let-611: manipulation: lifespan increase up to 26%
- iglr-1: manipulation: lifespan increase up to 34%
- ins-21: manipulation: lifespan increase
- rps-16: manipulation: lifespan increase up to 8.300000191%
- hus-1: manipulation: lifespan increase up to 11%
- daf-10: manipulation: lifespan increase up to 60%
- fbxa-220: manipulation: lifespan increase up to 25%
- srlf-4: manipulation: lifespan increase
- aps-3: manipulation: lifespan increase up to 40%
- crn-5: manipulation: lifespan increase up to 41%
- npr-1: manipulation: lifespan increase up to 16%
- rack-1: manipulation: lifespan increase up to 9.800000191%
- idh-1: manipulation: lifespan increase
- fbxa-188 (F-box domain-containing protein): manipulation: lifespan increase up to 13%
- rpl-31: manipulation: lifespan increase up to 15.5%
- F42G10.1 (Peptidase_M13 domain-containing protein): manipulation: lifespan increase
- letm-1: manipulation: lifespan increase up to 21.10000038%
- F22D3.5: manipulation: lifespan increase up to 10%
- mrps-10: manipulation: lifespan increase up to 39%
- nuo-6: manipulation: lifespan increase up to 73%
- let-363: manipulation: lifespan increase up to 150%
- gtf-2H1: manipulation: lifespan increase up to 13%
- drr-2: manipulation: lifespan increase
- rheb-1: manipulation: lifespan increase up to 19.10000038%
- iff-1: manipulation: lifespan increase
- hmg-4: manipulation: lifespan increase up to 6.5%
- osm-6: manipulation: lifespan increase up to 40%
- dgk-5: manipulation: lifespan increase up to 11%
- rps-5: manipulation: lifespan increase up to 75%
- cyp-33E2: manipulation: lifespan increase up to 18%
- daf-19: manipulation: lifespan increase up to 50%
- tsp-3: manipulation: lifespan increase up to 41%
- nrfl-1: manipulation: lifespan increase
- dod-23: manipulation: lifespan increase
- spp-17: manipulation: lifespan increase up to 20%
- laat-1: manipulation: lifespan increase
- pes-2.1 (F-box domain-containing protein): manipulation: lifespan increase
- egl-9: manipulation: lifespan increase up to 20%
- rnf-5: manipulation: lifespan increase
- gpi-1: manipulation: lifespan increase
- unc-26: manipulation: lifespan increase up to 50%
- pfn-2 (Profilin-2): manipulation: lifespan increase
- R05A10.5: manipulation: lifespan increase
- T06G6.4: manipulation: lifespan increase
- eat-3: manipulation: lifespan increase up to 10%
- inx-9: manipulation: lifespan increase up to 28%
- Y57G11C.1147: manipulation: lifespan increase up to 77%
- spt-4: manipulation: lifespan increase
- rps-20: manipulation: lifespan increase up to 23.60000038%
- atad-3: manipulation: lifespan increase up to 29%
- clec-227: manipulation: lifespan increase
- sco-1: manipulation: lifespan increase up to 23%
- F13G3.7: manipulation: lifespan increase up to 25%
- Y43F8B.12: manipulation: lifespan increase
- cdc-48.1: manipulation: lifespan increase up to 50%
- unc-31 (Calcium-dependent secretion activator): manipulation: lifespan increase up to 150%
- K12H4.5 (uncharacterized protein): manipulation: lifespan increase up to 58%
- srt-56: manipulation: lifespan increase up to 30%
- ndub-5: manipulation: lifespan increase up to 30%
- eif-1: manipulation: lifespan increase up to 25%
- eat-18: manipulation: lifespan increase up to 14%
- scrm-8: manipulation: lifespan increase
- 185645: manipulation: lifespan increase up to 22%
- dod-22: manipulation: lifespan increase
- eif-2Bepsilon: manipulation: lifespan increase
- mrps-33: manipulation: lifespan increase up to 36%
- cox-4: manipulation: lifespan increase up to 100%
- nkcc-1: manipulation: lifespan increase up to 23%
- rpl-10L: manipulation: lifespan increase up to 20.39999962%
- rpa-1: manipulation: lifespan increase up to 5.099999905%
- cec-3: manipulation: lifespan increase
- aat-8: manipulation: lifespan increase up to 30%
- pck-2: manipulation: lifespan increase
- bub-3: manipulation: lifespan increase up to 6%
- ogdh-1: manipulation: lifespan increase up to 79%
- erm-1: manipulation: lifespan increase up to 15%
- T02H6.11: manipulation: lifespan increase up to 60%
- egl-18: manipulation: lifespan increase
- F40F8.5: manipulation: lifespan increase
- unc-32: manipulation: lifespan increase
- cox-5A: manipulation: lifespan increase up to 60%
- rplp-0: manipulation: lifespan increase up to 6.599999905%
- E03H12.5: manipulation: lifespan increase
- ife-2: manipulation: lifespan increase
- idha-1: manipulation: lifespan increase
- vhl-1: manipulation: lifespan increase up to 30%
- gpd-2: manipulation: lifespan increase
- unc-62: manipulation: lifespan increase up to 38%
- ins-7 (Insulin-like peptide 7;putative insulin-like peptide beta-type 4): manipulation: lifespan increase up to 12%
- mrps-9: manipulation: lifespan increase up to 60%
- ubh-4: manipulation: lifespan increase
- mans-1: manipulation: lifespan increase up to 9%
- sma-10: manipulation: lifespan increase up to 30%
- egl-8: manipulation: lifespan increase up to 83%
- let-630 (Small ribosomal subunit protein mS39): manipulation: lifespan increase up to 17.89999962%
- vha-6: manipulation: lifespan increase up to 24%
- lip-1: manipulation: lifespan increase up to 8%
- lin-28: manipulation: lifespan increase up to 20%
- scl-4 (pseudo): manipulation: lifespan increase
- ins-18: manipulation: lifespan increase
- asg-1: manipulation: lifespan increase
- cyk-3 (Ubiquitin carboxyl-terminal hydrolase cyk-3): manipulation: lifespan increase up to 15%
- Y75B8A.13: manipulation: lifespan increase
- ergo-1: manipulation: lifespan increase up to 19%
- Y43C5A.3: manipulation: lifespan increase up to 20%
- nol-58: manipulation: lifespan increase up to 15%
- cchl-1: manipulation: lifespan increase up to 50%
- daf-7: manipulation: lifespan increase up to 50%
- atp-3: manipulation: lifespan increase up to 21%
- gdh-1: manipulation: lifespan increase up to 11.10000038%
- rnr-2: manipulation: lifespan increase up to 14.19999981%
- dod-21: manipulation: lifespan increase
- srw-100: manipulation: lifespan increase
- acs-5: manipulation: lifespan increase up to 52%
- mir-239.1: manipulation: lifespan increase up to 20%
- unc-52: manipulation: lifespan increase up to 11%
- F55B11.3: manipulation: lifespan increase
- mrpl-47 (Large ribosomal subunit protein uL29m): manipulation: lifespan increase up to 20%
- ral-1: manipulation: lifespan increase up to 19%
- lin-14: manipulation: lifespan increase up to 31%
- try-1: manipulation: lifespan increase
- ari-2: manipulation: lifespan increase up to 30%
- rps-23 (Small ribosomal subunit protein uS12): manipulation: lifespan increase up to 126%
- daf-1: manipulation: lifespan increase up to 46%
- odr-2: manipulation: lifespan increase up to 25%
- eif-2Bdelta: manipulation: lifespan increase up to 14%
- mecr-1: manipulation: lifespan increase
- hrpa-1: manipulation: lifespan increase up to 49%
- cutl-28 (CUTiclin-Like): manipulation: lifespan increase up to 28%
- C03H5.3: manipulation: lifespan increase up to 20%
- tbb-2: manipulation: lifespan increase up to 5.099999905%
- tbce-1: manipulation: lifespan increase
- rrp-8: manipulation: lifespan increase up to 24%
- ric-4: manipulation: lifespan decrease
- rsks-1: manipulation: lifespan increase up to 47%
- rpl-17: manipulation: lifespan increase up to 13.19999981%
- C46G7.2: manipulation: lifespan increase up to 44%
- ule-5: manipulation: lifespan decrease up to 27%
- nsun-5 (26S rRNA (cytosine-C(5))-methyltransferase nsun-5): manipulation: lifespan increase up to 17%
- mtl-2: manipulation: lifespan increase
- pup-2: manipulation: lifespan increase
- Y75B8A.33: manipulation: lifespan increase
- tpa-1: manipulation: lifespan increase up to 28%
- npa-1: manipulation: lifespan increase up to 32%
- egl-3: manipulation: lifespan increase up to 65%
- C35A11.3 (Glycoprotein): manipulation: lifespan increase
- ndub-10: manipulation: lifespan increase up to 70%
- unc-13: manipulation: lifespan increase up to 150%
- ced-3: manipulation: lifespan increase up to 19%
- csp-2: manipulation: lifespan increase
- grl-19: manipulation: lifespan increase up to 27%
- K07H8.8: manipulation: lifespan increase up to 22%
- gpa-8: manipulation: lifespan increase and decrease
- ndub-7: manipulation: lifespan increase up to 40%
- T27E9.2: manipulation: lifespan increase up to 20%
- mes-1: manipulation: lifespan increase up to 60%
- pals-32: manipulation: lifespan increase up to 13%
- cox-6A: manipulation: lifespan increase up to 25%
- egl-4: manipulation: lifespan increase up to 55%
- T05A1.5: manipulation: lifespan increase up to 20%

Set: Anti-Longevity genes
